Organism: Homo sapiens
Source: Rat Genome Database disease ontology annotations (part 2 of 3)
Further genes annotated only to more specific terms: 594
Evidence codes: EXP inferred from experiment; IAGP association of genotype and phenotype; IDA direct assay; IEP expression pattern; ISO sequence orthology; ISS sequence or structural similarity

Genes annotated directly, continued:
- PIGQ: IAGP from ClinVar PMID:16199547; IAGP from ClinVar PMID:17576681; IAGP from ClinVar PMID:24463883; 2 more
- TELO2: IAGP from ClinVar PMID:28492532
- ATRX: IAGP from ClinVar; IAGP from ClinVar PMID:25741868; IAGP from ClinVar PMID:28492532
- TRRAP: IAGP from ClinVar PMID:25741868
- AGBL2: IAGP from ClinVar PMID:25741868
- DRD2: IAGP from ClinVar PMID:25741868
- IQSEC2: EXP from CTD PMID:29942082; IAGP from ClinVar; IAGP from ClinVar PMID:21686261; 2 more
- SCN3A: IAGP from ClinVar; IAGP from ClinVar PMID:18242854; IAGP from ClinVar PMID:25741868; 1 more
- BBS12: IAGP from ClinVar PMID:20827784
- AXIN2: IAGP from ClinVar PMID:21472303; IAGP from ClinVar PMID:24033266
- DES: IAGP from ClinVar PMID:17325244
- PTEN: IAGP from ClinVar PMID:17167516; IAGP from ClinVar PMID:23161105; IAGP from ClinVar PMID:25741868; 1 more
- MTFMT: IAGP from ClinVar PMID:21907147; IAGP from ClinVar PMID:22499348
- BCHE: IDA PMID:7634486
- STAG1: IAGP from ClinVar; IAGP from ClinVar PMID:25741868
- UBE3B: IAGP from ClinVar PMID:23687348; IAGP from ClinVar PMID:25741868
- MTOR: IAGP from ClinVar; IAGP from ClinVar PMID:23636326; IAGP from ClinVar PMID:25741868; 1 more
- EIF2S3: IAGP from ClinVar; IAGP from ClinVar PMID:25741868
- GPX4: IAGP from ClinVar PMID:25741868
- DHDDS: IAGP from ClinVar PMID:28492532
- SPTBN4: IAGP from ClinVar; IAGP from ClinVar PMID:25741868
- PCGF2: IAGP from ClinVar PMID:25533962
- BAP1: IAGP from ClinVar PMID:25741868
- IL6: ISO PMID:28303499
- GMPPB (GDP-mannose pyrophosphorylase B): IAGP from ClinVar PMID:23768512; IAGP from ClinVar PMID:28433477
- CDHR1: IAGP from ClinVar PMID:20087419
- BBS7: IAGP from ClinVar PMID:25741868
- PLP1: ISO PMID:2479544; ISO PMID:434110
- MOCS1: IAGP from ClinVar PMID:11891227; IAGP from ClinVar PMID:25741868
- BMP4: ISO PMID:17286956
- GFER: IAGP from ClinVar PMID:25741868
- BRAT1: IAGP from ClinVar PMID:22279524; IAGP from ClinVar PMID:25741868; IAGP from ClinVar PMID:26467025
- KCNA1: IAGP from ClinVar; IAGP from ClinVar PMID:23349320; IAGP from ClinVar PMID:25741868; 1 more
- TPP1 (tripeptidyl peptidase 1): IAGP from ClinVar PMID:25741868; IAGP from ClinVar PMID:28492532
- DHX15: IAGP from ClinVar PMID:25741868
- GJB2: IAGP from ClinVar PMID:10204859; IAGP from ClinVar PMID:10218527; IAGP from ClinVar PMID:10376574; 1 more
- CTCF: IAGP from ClinVar; IAGP from ClinVar PMID:25741868
- KIF5B: IAGP from ClinVar PMID:25741868
- SLC20A2: IAGP from ClinVar PMID:25741868
- VDAC2: EXP from CTD PMID:17893921
- COL4A2: IAGP from ClinVar; IAGP from ClinVar PMID:33912663
- SLC1A2: EXP from CTD PMID:19853022
- ARSA: IAGP from ClinVar PMID:11777924; IAGP from ClinVar PMID:25741868
- TBR1: IAGP from ClinVar PMID:25741868
- EHMT1: IAGP from ClinVar PMID:25741868; IAGP from ClinVar PMID:28492532
- COL9A1: IAGP from ClinVar PMID:28492532
- SYVN1 (synoviolin 1): IAGP from ClinVar PMID:25741868
- MIF: ISO PMID:20626060
- GLDC: IAGP from ClinVar PMID:10873393; IAGP from ClinVar PMID:16601880; IAGP from ClinVar PMID:25741868
- ATAD3A (ATPase family AAA domain containing 3A): IAGP from ClinVar PMID:25741868
- UNC50: IAGP from ClinVar PMID:25741868
- GAMT: IAGP from ClinVar; IAGP from ClinVar PMID:15108290; IAGP from ClinVar PMID:17576681; 1 more
- SCARB2: IAGP from ClinVar PMID:25741868
- QARS1: IAGP from ClinVar; IAGP from ClinVar PMID:24656866; IAGP from ClinVar PMID:25741868; 1 more
- CACNA1B: IAGP from ClinVar; IAGP from ClinVar PMID:25741868
- KCNK2 (potassium two pore domain channel subfamily K member 2): susceptibility, ISO PMID:15175651
- LRPPRC (leucine rich pentatricopeptide repeat containing): IAGP from ClinVar; IAGP from ClinVar PMID:25741868
- STX1B: EXP from CTD PMID:25362483; IAGP from ClinVar PMID:18691641; IAGP from ClinVar PMID:25362483; 1 more
- MAPT: treatment, ISO PMID:28595035
- PSAT1: IAGP from ClinVar PMID:25741868
- MYBPC3: IAGP from ClinVar PMID:12788380; IAGP from ClinVar PMID:25741868
- SYNGAP1: EXP from CTD PMID:23708187; IAGP from ClinVar; IAGP from ClinVar PMID:25741868
- H3-3B: IAGP from ClinVar PMID:33268356
- GFAP: EXP from CTD PMID:21177194; IAGP from ClinVar PMID:11138011; IAGP from ClinVar PMID:21917775; 1 more
- PPT1: IAGP from ClinVar PMID:10191107; IAGP from ClinVar PMID:10191109; IAGP from ClinVar PMID:25741868; 2 more
- GTPBP3: IAGP from ClinVar; IAGP from ClinVar PMID:25741868
- NUS1: IAGP from ClinVar; IAGP from ClinVar PMID:25741868
- RFT1: IAGP from ClinVar PMID:25741868
- TUBA1A: IAGP from ClinVar; IAGP from ClinVar PMID:18414213; IAGP from ClinVar PMID:25741868
- DAAM1 (dishevelled associated activator of morphogenesis 1): IAGP from ClinVar PMID:25741868
- C12orf57: IAGP from ClinVar PMID:21937992; IAGP from ClinVar PMID:25741868
- SEC24D: IAGP from ClinVar PMID:25741868
- FKRP: IAGP from ClinVar PMID:25741868
- PRICKLE1: IAGP from ClinVar PMID:25741868
- P2RX4: EXP from CTD PMID:12941474
- TRIM8: IAGP from ClinVar PMID:25741868
- COL6A2: IAGP from ClinVar PMID:17886299; IAGP from ClinVar PMID:25741868
- TARS2: IAGP from ClinVar PMID:25741868
- PUF60: IAGP from ClinVar; IAGP from ClinVar PMID:25741868
- TRIO (trio Rho guanine nucleotide exchange factor): IAGP from ClinVar; IAGP from ClinVar PMID:25741868
- BDKRB2: ISO PMID:12746865
- HACE1: IAGP from ClinVar PMID:25741868; IAGP from ClinVar PMID:26424145
- MARK2: IAGP from ClinVar PMID:25741868
- CAMSAP1 (calmodulin regulated spectrin associated protein 1): IAGP from ClinVar PMID:25741868
- CHD8: IAGP from ClinVar; IAGP from ClinVar PMID:22495309; IAGP from ClinVar PMID:24998929; 2 more
- KMT5B: IAGP from ClinVar; IAGP from ClinVar PMID:25741868
- SIN3A: IAGP from ClinVar; IAGP from ClinVar PMID:17576681; IAGP from ClinVar PMID:25741868; 1 more
- MYH6 (myosin heavy chain 6): IAGP from ClinVar PMID:28492532
- CAMK2D (calcium/calmodulin dependent protein kinase II delta): ISO PMID:20638246
- DHX30: IAGP from ClinVar; IAGP from ClinVar PMID:25741868
- COL6A1 (collagen type VI alpha 1 chain): IAGP from ClinVar PMID:20302629
- VAMP2: IAGP from ClinVar PMID:25741868
- SLC2A1: IAGP from ClinVar PMID:10980529; IAGP from ClinVar PMID:11076005; IAGP from ClinVar PMID:15132717; 8 more
- MBD5: IAGP from ClinVar PMID:25741868; IAGP from ClinVar PMID:28492532
- CPLX1: ISO PMID:11163241
- PHF21A: IAGP from ClinVar PMID:25741868
- PYCR1: IAGP from ClinVar PMID:19576563
- ACTL6B: IAGP from ClinVar; IAGP from ClinVar PMID:25741868
- ITPR1: IAGP from ClinVar PMID:10664581; IAGP from ClinVar PMID:28492532; ISO PMID:10426189
- UMPS: IAGP from ClinVar PMID:25741868
- KCTD3: IAGP from ClinVar PMID:25741868
- NSDHL: IAGP from ClinVar PMID:25741868
- SNX14: IAGP from ClinVar; IAGP from ClinVar PMID:25439728; IAGP from ClinVar PMID:32581362
- PIGO: IAGP from ClinVar PMID:25741868; IAGP from ClinVar PMID:28492532
- AHI1 (Abelson helper integration site 1): IAGP from ClinVar PMID:15322546
- RSF1: IAGP from ClinVar PMID:25741868
- SPRED1: IAGP from ClinVar PMID:19920235
- CLCN3: IAGP from ClinVar PMID:25741868
- CEP152: IAGP from ClinVar PMID:21131973; IAGP from ClinVar PMID:25741868
- KCNQ1: IAGP from ClinVar PMID:10090529; IAGP from ClinVar PMID:15466642
- PNPLA1: IAGP from ClinVar PMID:25741868
- SLC35A2: IAGP from ClinVar; IAGP from ClinVar PMID:25741868
- CLCN5: IAGP from ClinVar PMID:25741868
- BRCA2: IAGP from ClinVar PMID:11897832; IAGP from ClinVar PMID:11927503
- SETD1A: IAGP from ClinVar PMID:25741868
- ALX4: IAGP from ClinVar PMID:19692347
- ERBB4: IAGP from ClinVar; ISO PMID:28350885
- GAD2: ISO PMID:14620876; ISS from MouseDO
- COL18A1: IAGP from ClinVar PMID:28492532
- MED25: IAGP from ClinVar PMID:25527630
- MINK1: IAGP from ClinVar PMID:25741868
- JMJD1C: IAGP from ClinVar PMID:28492532
- OPRM1: EXP from CTD PMID:2415332
- EEF1A2: EXP from CTD PMID:29942082; IAGP from ClinVar; IAGP from ClinVar PMID:26633542; 1 more
- ARID1A: IAGP from ClinVar; IAGP from ClinVar PMID:25741868; IAGP from ClinVar PMID:28492532
- SUCLG2: IAGP from ClinVar PMID:28492532
- ATP8A2: IAGP from ClinVar PMID:28492532
- RIPK1: ameliorates, ISO PMID:32308116
- VLDLR: IAGP from ClinVar PMID:25741868
- SCN1A-AS1: IAGP from ClinVar PMID:17561957; IAGP from ClinVar PMID:25741868; IAGP from ClinVar PMID:28492532
- TSPEAR: IAGP from ClinVar PMID:24033266
- TBX2: IAGP from ClinVar PMID:25741868
- BID: treatment, ISO PMID:11493022
- FLCN: IAGP from ClinVar PMID:25741868
- ARHGEF9: IAGP from ClinVar PMID:25741868; IAGP from ClinVar PMID:28492532
- CHRM1: EXP from CTD PMID:18333967
- SLC37A4: IAGP from ClinVar PMID:25741868
- NR1I2: treatment, ISO PMID:28303499
- PPRC1: IAGP from ClinVar PMID:25741868
- CACNA1A: IAGP from ClinVar; IAGP from ClinVar PMID:10024348; IAGP from ClinVar PMID:10371528; 11 more
- WDR81: IAGP from ClinVar; IAGP from ClinVar PMID:21885617
- ABCD4: IAGP from ClinVar PMID:25741868
- AIF1: ISO PMID:16635480
- SLC26A3: IAGP from ClinVar PMID:25741868
- GLS: IAGP from ClinVar PMID:25741868
- MT-CO2: IAGP from ClinVar; IAGP from ClinVar PMID:11579424
- DNAJC7: IAGP from ClinVar PMID:25741868
- ASIC1: IAGP from ClinVar PMID:25741868
- ALG2: IAGP from ClinVar PMID:25741868
- MCPH1 (microcephalin 1): IAGP from ClinVar PMID:28492532
- CUL4B: IAGP from ClinVar; IAGP from ClinVar PMID:17236139; IAGP from ClinVar PMID:25741868
- CHRNA2: IAGP from ClinVar; IAGP from ClinVar PMID:25741868; IAGP from ClinVar PMID:28492532
- TUSC3: IAGP from ClinVar PMID:25741868
- NPRL2: IAGP from ClinVar PMID:25741868
- D2HGDH: IAGP from ClinVar PMID:25741868
- HIBCH: IAGP from ClinVar PMID:17160907; IAGP from ClinVar PMID:25251209; IAGP from ClinVar PMID:25741868
- SETD5: IAGP from ClinVar; IAGP from ClinVar PMID:25741868; IAGP from ClinVar PMID:28492532; 1 more
- RECQL4 (RecQ like helicase 4): IAGP from ClinVar PMID:12734318
- EIF2B1: IAGP from ClinVar; IAGP from ClinVar PMID:25741868
- CLN8: IAGP from ClinVar PMID:10861296; IAGP from ClinVar PMID:21990111; IAGP from ClinVar PMID:25741868; 1 more
- GNAI1: IAGP from ClinVar; IAGP from ClinVar PMID:25741868
- GRIA2: ISO PMID:7502080
- OPA1: IAGP from ClinVar PMID:17722006
- SCN2A: EXP from CTD PMID:16464983; IAGP from ClinVar; IAGP from ClinVar PMID:12620097; 10 more
- CILK1 (ciliogenesis associated kinase 1): IAGP from ClinVar PMID:25741868
- YWHAG: IAGP from ClinVar; IAGP from ClinVar PMID:25741868
- MED13L (mediator complex subunit 13L): IAGP from ClinVar; IAGP from ClinVar PMID:25741868
- SLC1A3: EXP from CTD PMID:19853022
- POGZ: IAGP from ClinVar PMID:25741868
- RAB5C (RAB5C, member RAS oncogene family): IAGP from ClinVar PMID:25741868
- POLR3A: IAGP from ClinVar PMID:21855841; IAGP from ClinVar PMID:25741868; IAGP from ClinVar PMID:29389947
- IL23R: IAGP from ClinVar PMID:28492532
- SMARCA2: IAGP from ClinVar; IAGP from ClinVar PMID:22366787
- CCND2: IAGP from ClinVar; IAGP from ClinVar PMID:24705253; IAGP from ClinVar PMID:25741868
- RHEB (Ras homolog, mTORC1 binding): IAGP from ClinVar PMID:25741868
- KCND1: IAGP from ClinVar PMID:25741868
- KCNMA1: IAGP from ClinVar; IAGP from ClinVar PMID:25741868; IAGP from ClinVar PMID:26467025; 1 more
- EPM2A-DT: IAGP from ClinVar PMID:25741868
- BUB1B: IAGP from ClinVar PMID:25741868
- ADNP: IAGP from ClinVar; IAGP from ClinVar PMID:28492532
- GABRA4: IAGP from ClinVar; IAGP from ClinVar PMID:25741868
- CDKL5: EXP from CTD PMID:29942082; IAGP from ClinVar; IAGP from ClinVar PMID:15689447; 4 more
- APOB: IAGP from ClinVar PMID:25741868
- DNMT3A: IAGP from ClinVar PMID:25741868; IAGP from ClinVar PMID:28492532
- TUBB3: IAGP from ClinVar PMID:25741868
- MSL3: IAGP from ClinVar PMID:25741868
- CLCN2: IAGP from ClinVar PMID:17762171; IAGP from ClinVar PMID:19191339; IAGP from ClinVar PMID:25741868
- TRPS1 (transcriptional repressor GATA binding 1): IAGP from ClinVar PMID:11112658
- ACO2: IAGP from ClinVar PMID:25741868; IAGP from ClinVar PMID:28492532
- PDHA1: IAGP from ClinVar PMID:25741868
- TMEM67: IAGP from ClinVar PMID:20232449; IAGP from ClinVar PMID:21493627; IAGP from ClinVar PMID:25741868
- DHX16: IAGP from ClinVar PMID:37664979
- ADAMTS1: ISO PMID:12379262
- BDKRB1: ISO PMID:12746865
- COG4: IAGP from ClinVar PMID:19494034
- BCL2L2: ISO PMID:11403928
- MGAT2: IAGP from ClinVar PMID:25741868
- GABRA3: IAGP from ClinVar PMID:27572814
- DYRK1A: EXP from CTD PMID:29942082; IAGP from ClinVar; IAGP from ClinVar PMID:18414213; 4 more
- SHANK2: IAGP from ClinVar PMID:25741868
- FOSB: EXP from CTD PMID:16391389
- CAMK2A: IAGP from ClinVar; IAGP from ClinVar PMID:25741868
- MT-CYB: IAGP from ClinVar PMID:28027978
- PTPN23: IAGP from ClinVar; IAGP from ClinVar PMID:28492532
- TRIOBP: IAGP from ClinVar PMID:24033266
- BDNF: EXP from CTD PMID:15282290
- COG6: IAGP from ClinVar PMID:26260076
- UBE3A: EXP from CTD PMID:15878204; IAGP from ClinVar PMID:11748306
- FCGR2A: susceptibility, IAGP PMID:17596285
- SLC25A12: IAGP from ClinVar PMID:17576681
- PDHB: IAGP from ClinVar PMID:25741868
- PIGN: IAGP from ClinVar PMID:16199547; IAGP from ClinVar PMID:17576681; IAGP from ClinVar PMID:24253414; 2 more
- DROSHA: IAGP from ClinVar PMID:25741868
- CYP27A1: IAGP from ClinVar PMID:10775536
- KDM6A: IAGP from ClinVar; IAGP from ClinVar PMID:23076834; IAGP from ClinVar PMID:25741868
- F5: IAGP from ClinVar PMID:25741868
- MVK: IAGP from ClinVar PMID:20194276
- CNTNAP2: EXP from CTD PMID:20502679; IAGP from ClinVar PMID:19896112; IAGP from ClinVar PMID:24807205; 3 more
- KCNT1: IAGP from ClinVar; IAGP from ClinVar PMID:20301348; IAGP from ClinVar PMID:23086396; 3 more
- RARS1: IAGP from ClinVar PMID:24777941
- NR4A2: IAGP from ClinVar; ISO PMID:9221923
- TBCD: IAGP from ClinVar; IAGP from ClinVar PMID:25741868
- OPRD1: EXP from CTD PMID:2415332
- ADGRV1: IAGP from ClinVar; IAGP from ClinVar PMID:24033266; IAGP from ClinVar PMID:25741868
- ACOX1: IAGP from ClinVar PMID:25741868
- ACTA2: IAGP from ClinVar PMID:25741868
- EYA1: IAGP from ClinVar PMID:17576681
- GNB1: IAGP from ClinVar; IAGP from ClinVar PMID:19344873; IAGP from ClinVar PMID:25485910; 3 more
- DHX37: IAGP from ClinVar PMID:28492532
- ZMYND11: IAGP from ClinVar PMID:22542183; IAGP from ClinVar PMID:24463507; IAGP from ClinVar PMID:25217958; 1 more
- MAPK8IP3: IAGP from ClinVar; IAGP from ClinVar PMID:25741868
- KCNAB2: EXP from CTD PMID:11580756; IAGP from ClinVar
- BTD: IAGP from ClinVar PMID:10206677
- ABCC2: treatment, ISO PMID:12663688
- PTPN11: IAGP from ClinVar PMID:11992261
- PACS1: IAGP from ClinVar PMID:25741868; IAGP from ClinVar PMID:28492532
- GPSM2: IAGP from ClinVar PMID:22578326
- GABRA1: IAGP from ClinVar; IAGP from ClinVar PMID:24623842; IAGP from ClinVar PMID:25741868; 1 more
- SPATA7: IAGP from ClinVar PMID:25741868
- OTOG: IAGP from ClinVar PMID:10655058; IAGP from ClinVar PMID:28492532
- SATB2: IAGP from ClinVar PMID:17377962; IAGP from ClinVar PMID:25741868
- NUBPL: IAGP from ClinVar PMID:25741868
- RIC1: IAGP from ClinVar PMID:25741868
- TSEN54: IAGP from ClinVar PMID:15109492
- ALG8: IAGP from ClinVar PMID:25741868
- SAMHD1: IAGP from ClinVar PMID:22461318
- CTSA: IAGP from ClinVar PMID:25741868
- KCNB2: IAGP from ClinVar PMID:25741868
- AAAS: IAGP from ClinVar PMID:11159947
- GRID2: IAGP from ClinVar PMID:25741868
- CRAT: IAGP from ClinVar PMID:28492532
- HEXB: IAGP from ClinVar PMID:25741868; IAGP from ClinVar PMID:28492532
- KCNA2 (potassium voltage-gated channel subfamily A member 2): IAGP from ClinVar; IAGP from ClinVar PMID:2533790; IAGP from ClinVar PMID:25741868; 1 more
- MT-TA: IAGP from ClinVar PMID:31965079
- CACNA1C: IAGP from ClinVar PMID:25741868; IAGP from ClinVar PMID:28492532; IAGP from ClinVar PMID:33818783
- FBN1: IAGP from ClinVar PMID:24033266; IAGP from ClinVar PMID:25741868
- UBR5: IAGP from ClinVar PMID:23029623
- OGT: IAGP from ClinVar; IAGP from ClinVar PMID:25741868
- MED27: IAGP from ClinVar PMID:25741868
- FLNA: EXP from CTD PMID:11914408; IAGP from ClinVar; IAGP from ClinVar PMID:16299064; 4 more
- ACSL4 (acyl-CoA synthetase long chain family member 4): IAGP from ClinVar; IAGP from ClinVar PMID:11889465; IAGP from ClinVar PMID:25741868
- SLC26A2 (solute carrier family 26 member 2): IAGP from ClinVar PMID:25741868
- DPYD: IAGP from ClinVar PMID:10071185; IAGP from ClinVar PMID:25741868
- TH: IAGP from ClinVar PMID:25741868; ISO PMID:19605093
- VPS13A: IAGP from ClinVar PMID:25741868
- KMT2A: IAGP from ClinVar; IAGP from ClinVar PMID:25741868
- ZBTB47: IAGP from ClinVar PMID:25741868
- PKD1: IAGP from ClinVar PMID:22508176
- RNF13: IAGP from ClinVar PMID:25741868
- AMER1: IAGP from ClinVar PMID:25741868
- FOXG1: EXP from CTD PMID:29942082; IAGP from ClinVar PMID:19564653; IAGP from ClinVar PMID:25741868; 1 more
- FOLR1: EXP from CTD PMID:19732866
- GFM2: IAGP from ClinVar; IAGP from ClinVar PMID:28492532
- DARS2: IAGP from ClinVar PMID:17384640; IAGP from ClinVar PMID:25741868
- ZNF469: IAGP from ClinVar PMID:25741868
- AVPR2: IAGP from ClinVar PMID:15872203
- MPDU1: IAGP from ClinVar PMID:25741868
- LIAS: IAGP from ClinVar PMID:25741868; IAGP from ClinVar PMID:28492532
- CLTC: IAGP from ClinVar PMID:25741868
- TRAF3: IAGP from ClinVar PMID:28492532
- NIPBL (NIPBL cohesin loading factor): IAGP from ClinVar PMID:15146185; IAGP from ClinVar PMID:25741868
- RIT1: IAGP from ClinVar PMID:24033266
- EIF2B5: IAGP from ClinVar PMID:25741868; IAGP from ClinVar PMID:25989649
- GNAS: IAGP from ClinVar PMID:10980525; IAGP from ClinVar PMID:11784876; IAGP from ClinVar PMID:25741868
- UBA2 (ubiquitin like modifier activating enzyme 2): IAGP from ClinVar PMID:25741868
- PFAS: IAGP from ClinVar PMID:25741868
- KRIT1: IAGP from ClinVar PMID:10508515; IAGP from ClinVar PMID:25741868
- CHRM2 (cholinergic receptor muscarinic 2): EXP from CTD PMID:18333967
- RAB39B: EXP from CTD PMID:20159109
- SLC25A46: IAGP from ClinVar PMID:25741868
- MYT1L: IAGP from ClinVar; IAGP from ClinVar PMID:25741868
- RELA: treatment, ISO PMID:28303499
- HUWE1: IAGP from ClinVar; IAGP from ClinVar PMID:25741868
- COL6A3: IAGP from ClinVar PMID:20301676
- AGO4: IAGP from ClinVar PMID:25741868
- SIM1 (SIM bHLH transcription factor 1): IAGP from ClinVar PMID:25741868
- UGP2: IAGP from ClinVar PMID:25741868
- BMPR2: IAGP from ClinVar PMID:18321866
- PEX10: IAGP from ClinVar PMID:25741868
- CASK: IAGP from ClinVar; IAGP from ClinVar PMID:18414213
- CIT: ISO PMID:10219263; ISO PMID:11086988
- SYT2: IAGP from ClinVar PMID:25192047
- THOC2: IAGP from ClinVar PMID:25741868
- SLC18A2: IAGP from ClinVar PMID:25741868
- HESX1: IAGP from ClinVar PMID:25741868
- ZMYM2: IAGP from ClinVar PMID:25741868
- RTN4IP1: IAGP from ClinVar PMID:28492532
- KPTN: IAGP from ClinVar PMID:24239382
- KIF2A: IAGP from ClinVar PMID:25741868
- PCDHB@: IAGP from ClinVar PMID:25558065
- HBB (hemoglobin subunit beta): IAGP from ClinVar PMID:11830454
- MECP2: EXP from CTD PMID:29942082; IAGP from ClinVar; IAGP from ClinVar PMID:10508514; 11 more
- PKP2: IAGP from ClinVar PMID:15489853
- ALG3: IAGP from ClinVar; IAGP from ClinVar PMID:25741868
- SARS2: IAGP from ClinVar PMID:25741868; IAGP from ClinVar PMID:28492532
- TNF: ISO PMID:28303499
- PDCD10: IAGP from ClinVar PMID:24689081
- COL4A1: IAGP from ClinVar; IAGP from ClinVar PMID:17078022; IAGP from ClinVar PMID:20301768; 4 more
- RANBP2: IAGP from ClinVar; IAGP from ClinVar PMID:25741868; IAGP from ClinVar PMID:28492532
- SLC12A3: IAGP from ClinVar PMID:12112667
- AKT1: EXP from CTD PMID:20064661
- FARS2: IAGP from ClinVar PMID:25741868
- FEZF2: IAGP from ClinVar PMID:25741868
- CHRNB1: IAGP from ClinVar PMID:17576681
- FGFR3: IAGP from ClinVar PMID:10053006; IAGP from ClinVar PMID:10094188; IAGP from ClinVar PMID:10215410; 1 more
- FBN2: IAGP from ClinVar PMID:28492532
- PNKD: IAGP from ClinVar PMID:28492532
- ATP1A3: IAGP from ClinVar; IAGP from ClinVar PMID:14499619; IAGP from ClinVar PMID:15260953; 9 more
- CHD5: IAGP from ClinVar; IAGP from ClinVar PMID:25741868
- CALM1: IAGP from ClinVar PMID:25741868

Disease: epilepsy
A brain disease that is characterized by the occurrance of at least two unprovoked seizures resulting from a persistent epileptogenic abnormality of the brain that is able to spontaneously generate paroxysmal activity and typically manifested by sudden brief episodes of altered or diminished consciousness, involuntary movements, or convulsions.
Identifier: DOID:1826
Synonyms: aura; auras; awakening epilepsy; convulsions; cryptogenic epilepsies; cryptogenic epilepsy
Parent terms: is a brain disease
Child terms with annotated genes: Borjeson-Forssman-Lehmann syndrome (1); electroclinical syndrome (446); Baraitser-Winter syndrome (2); salt and pepper syndrome (7); Pitt-Hopkins syndrome (4); MEHMO syndrome (1); syndromic X-linked intellectual disability Hedera type (2); Christianson syndrome (9); autosomal dominant intellectual developmental disorder 60 with seizures (2); neurodevelopmental disorder with hypotonia, stereotypic hand movements, and impaired language (2); stress-induced childhood-onset neurodegeneration with variable ataxia and seizures (1); neurodevelopmental disorder with language delay and seizures (1); polyhydramnios, megalencephaly, and symptomatic epilepsy (1); neurodevelopmental disorder with hypotonia and speech delay (1); neurodevelopmental disorder with hypotonia, language delay, and skeletal defects with or without seizures (2); Halperin-Birk syndrome (1); neurodevelopmental disorder with seizures and gingival overgrowth (1); neurodevelopmental disorder with seizures, hypotonia, and variable spasticity (1); cerebellar atrophy, developmental delay, and seizures (1); cerebellar atrophy with seizures and variable developmental delay (2); neurodevelopmental disorder with ataxia and brain abnormalities (1); neurodevelopmental disorder with seizures and joint laxity (1); microcephaly, epilepsy, and diabetes syndrome (3); autosomal recessive spinocerebellar ataxia 12 (1); developmental delay and seizures with or without movement abnormalities (2); microcephaly, growth deficiency, seizures, and brain malformations (1); complex cortical dysplasia with other brain malformations 15 (1); neurodevelopmental disorder with regression, abnormal movements, loss of speech, and seizures (1); intellectual developmental disorder with autistic features and language delay, with or without seizures (1); branched-chain keto acid dehydrogenase kinase deficiency (1); pyridoxamine 5'-phosphate oxidase deficiency (1); Kohlschutter-Tonz syndrome (1); KINSSHIP syndrome (1); visual epilepsy (164); status epilepticus (212); generalized epilepsy (279); focal epilepsy (246); NEURODEVELOPMENTAL DISORDER WITH MICROCEPHALY, SEIZURES, AND NEONATAL CHOLESTASIS (1); Neurodevelopmental Disorder with Seizures and Speech and Walking Impairment (1); Intellectual Developmental Disorder with Dysmorphic Facies, Seizures, and Distal Limb Anomalies (1); Neurodevelopmental Disorder with Microcephaly, Epilepsy, and Hypomyelination (1); Hyperglycinemia, Lactic Acidosis, and Seizures (2); Intellectual Developmental Disorder with Seizures and Language Delay (1); Neurodevelopmental Disorder with Seizures and Brain Abnormalities (1); Wittwer Syndrome (2); NEURODEVELOPMENTAL DISORDER WITH ABSENT LANGUAGE AND VARIABLE SEIZURES (1); Neurodevelopmental Disorder with Seizures and Nonepileptic Hyperkinetic Movements (1); NEURODEVELOPMENTAL DISORDER WITH NONSPECIFIC BRAIN ABNORMALITIES AND WITH OR WITHOUT SEIZURES (2); ONYCHODYSTROPHY, OSTEODYSTROPHY, IMPAIRED INTELLECTUAL DEVELOPMENT, AND SEIZURES SYNDROME (1); Stomatin-Deficient Cryohydrocytosis with Mental Retardation, Seizures, Cataracts, and Massive Hepatosplenomegaly (1); POIRIER-BIENVENU NEURODEVELOPMENTAL SYNDROME (2); Progressive Microcephaly with Seizures and Cerebral and Cerebellar Atrophy (1); HYPOMAGNESEMIA, SEIZURES, AND INTELLECTUAL DISABILITY (2); NEURODEVELOPMENTAL DISORDER WITH SEIZURES, SPASTICITY, AND COMPLETE OR PARTIAL AGENESIS OF THE CORPUS CALLOSUM (1); NEURODEVELOPMENTAL DISORDER WITH DYSTONIA AND SEIZURES (1); Myopathy, Epilepsy, and Progressive Cerebral Atrophy (1); NEURODEVELOPMENTAL DISORDER WITH HYPERKINETIC MOVEMENTS, SEIZURES, AND STRUCTURAL BRAIN ABNORMALITIES (1); Alcohol Withdrawal Seizures (6); Neurodevelopmental Disorder with Epilepsy, Cataracts, Feeding Difficulties, and Delayed Brain Myelination (1); neurodevelopmental disorder with hearing loss, seizures, and brain abnormalities (1)
